Organism: Drosophila melanogaster
Source: Gene Ontology annotations
Aspect: biological process
Evidence codes: IBA biological aspect of ancestor; IEA electronic annotation; IGI genetic interaction; IMP mutant phenotype; ISS sequence or structural similarity; TAS traceable author statement

Genes annotated directly (10):
- CG3862 (uncharacterized protein): involved in, ISS; IBA
- CG46280 (uncharacterized protein): involved in, IGI with Marf PMID:38843396
- CG5676 (uncharacterized protein): involved in, IGI with Drp1, Pink1, UniProtKB:Q8IVP5 PMID:37931419
- Chchd3 (Coiled-coil-helix-coiled-coil-helix domain containing 3): involved in, IMP PMID:27317679
- fzo (fuzzy onions): involved in, TAS PMID:12778126; IMP PMID:9230308; IEA; IBA
- Gdap1 (Gdap1): involved in, IBA
- Marf: involved in, IMP PMID:18799731; IMP PMID:25313867; IMP PMID:26214738; IMP PMID:34295888; 5 more
- Miga (Mitoguardin): involved in, IMP PMID:26711011; IEA; IBA
- Opa1 (Optic atrophy 1): involved in, IMP PMID:16713954; IMP PMID:18799731; IBA
- rho-7 (rhomboid-7): involved in, IMP PMID:16713954

GO term: mitochondrial fusion
Merging of two or more mitochondria within a cell to form a single compartment.
Identifier: GO:0008053
Synonyms: mitochondrion fusion
Parent terms: is a mitochondrion organization; is a organelle fusion
